Organism: Homo sapiens
Source: Harmonizome dataset HMDB Metabolites of Enzymes
Set type: metabolite
Association: protein-metabolite associations by manual literature curation
Measurement: association by literature curation

Genes (34):
- APOA1 (apolipoprotein A1)
- APOA4 (apolipoprotein A4)
- APOA5 (apolipoprotein A5)
- APOB (apolipoprotein B)
- APOC3 (apolipoprotein C3)
- APOE (apolipoprotein E)
- CD36 (CD36 molecule (CD36 blood group))
- CEL (carboxyl ester lipase)
- CES1 (carboxylesterase 1)
- CETP (cholesteryl ester transfer protein)
- CPT1A (carnitine palmitoyltransferase 1A)
- CPT1B (carnitine palmitoyltransferase 1B)
- CPT2 (carnitine palmitoyltransferase 2)
- DGAT1 (diacylglycerol O-acyltransferase 1)
- DGAT2 (diacylglycerol O-acyltransferase 2)
- LIPA (lipase A, lysosomal acid type)
- LIPC (lipase C, hepatic type)
- LIPE (lipase E, hormone sensitive type)
- LIPF (lipase F, gastric type)
- LIPG (lipase G, endothelial type)
- LPL (lipoprotein lipase)
- MGLL (monoglyceride lipase)
- MOGAT1 (monoacylglycerol O-acyltransferase 1)
- MOGAT2 (monoacylglycerol O-acyltransferase 2)
- MOGAT3 (monoacylglycerol O-acyltransferase 3)
- MTTP (microsomal triglyceride transfer protein)
- P4HB (prolyl 4-hydroxylase subunit beta)
- PLB1 (phospholipase B1)
- PNLIP (pancreatic lipase)
- PNLIPRP1 (pancreatic lipase related protein 1)
- PNLIPRP2 (pancreatic lipase related protein 2 (gene/pseudogene))
- PNPLA3 (patatin like domain 3, 1-acylglycerol-3-phosphate O-acyltransferase)
- PNPLA4 (patatin like domain 4, phospholipase and triacylglycerol lipase)
- SLC27A1 (solute carrier family 27 member 1)

Set: TG(20:4(8Z,11Z,14Z,17Z)/15:0/20:5(5Z,8Z,11Z,14Z,17Z))
Link: http://www.hmdb.ca/metabolites/HMDB55542
